ZNF98 (zinc finger protein 98)
Homo sapiens, ChEA3 tissue library, colon

Content: genes co-expressed with the factor in samples of this tissue

Co-expressed genes (300):
RP11-430C1.2, RP11-14C10.2, NIFKP2, PHB1P18, B3GAT2, PSMA3P1, OR7E15P, MTND5P16, PPIAL4D, RAB11AP1, SPDYE4, LRRC9, AKR1C6P, RP1-121G13.3, NUTF2P4, SPDYE11, POU5F1P4, RP11-112N19.1, RPL35P8, RP11-12D5.5, PRDX2P1, STSP1, ENSAP3, RP11-344N17.12, YPEL5P3,
RPL7P2, RP11-166B14.1, RP11-529J17.3, RP11-395A23.1, CTD-2571L23.9, RPL12P23, AC011753.6, AC108039.3, KRABD5P1, GAPDHP36, PDCL3P1, RP11-552E4.5, RPS7P9, RP11-398J16.1, MTCO2P27, RP11-709P2.1, RP11-92C4.4, RP11-812E19.10, FKBP1AP3, GLTPP1, RP11-736I10.2, SUMO2P10, TBCAP1, S100A11P2, OPRK1,
AKR1C5P, RP5-1132H15.2, AC019129.1, SLC25A6P4, VDAC1P3, MRRFP1, AC004938.5, RP1-249H1.3, HMGN1P28, HNRNPA1P23, OR7E29P, RP11-169K17.2, SPDYE9, AC007618.3, PTPN2P2, RPL35AP3, RPSAP55, RP11-346D6.4, ALG1L10P, MTND2P8, RPL31P7, ZNF492, RP11-366M4.2, IGHV3OR16-7, CABCOCO1,
AP000357.4, CTD-2290P7.1, RP11-671E7.1, RP11-344H11.5, VDAC2P2, AC009362.2, BTF3P10, MTND2P13, RP11-395C3.1, BX255923.2, EPX, RP11-549L6.2, RPL35P6, RPL23AP29, RP11-543P15.1, RP11-335F8.2, SMARCE1P2, RPS23P1, H2BP6, RPF2P1, RP11-348H3.2, RP11-274J2.1, RNPS1P1, P2RY12, KL,
MTCYBP12, TRAV3, AC019050.1, RP4-791C19.1, RP11-182N22.7, MRPL35P4, RP11-159F24.2, RPL19P20, PDCL3P7, RP1-21O18.3, RP11-69L16.3, RP11-379K17.9, TNMD, BCLAF1P2, RP1-303A1.1, RPS23P2, TMED10P2, AC006335.11, RP11-794C22.2, RP11-641C17.1, RPSAP13, HMGN1P7, PSPC1P2, TUBB8P9, RP11-216N14.7,
CTC-457E21.5, RP11-267M23.6, SUMO2P3, MYO5BP1, RP11-383G6.4, HNRNPKP2, WBP1LP2, RP11-420K14.6, RPS3AP53, RP11-430L17.1, CTC-398G3.2, STRCP1, CD1A, BRI3BPP1, RPSAP10, TRAV4, RP11-151H2.3, TRAV12-3, RPL23AP69, HIGD1AP9, PSMD12P1, SIAH3, TLR7, FTH1P22, XAGE5,
PRH1, PPIAP15, RP11-552J9.6, CTB-88F18.4, SAP18P2, MTND2P9, RP11-218F4.2, RPL17P25, AC015688.3, KRT18P61, RPL37P15, RPS3AP54, RP11-536C10.1, RP11-548N1.1, NIFKP3, MRAP, BTN2A3P, PSMD10P2, RPL21P65, SCTR, FAM9B, BOLA3P3, NIFKP4, RP11-395L14.17, HNRNPA1P47,
RAET1G, NPM1P10, NPM1P25, RP11-55K22.2, SPATA2P1, RP11-402P6.3, RP11-402P6.4, YWHAZP7, RPL6P29, ATP5MGP4, AC007679.1, RPL30P15, CTC-250P20.1, TRIM61, PMS2P10, IGLV3-6, DDX18P6, WASF4P, AC097711.1, CDH12, RP11-972K6.1, RP11-538P18.1, HSPD1P9, LYPLA2P1, CTD-3193K9.1,
HNRNPA1P12, CCDC74BP1, RPS4XP9, HLA-DRB2, PCDH15, RP11-11C20.1, AC126365.1, MTND4P26, HMGB1P11, ARL9, CFAP263, CTB-85P21.1, SPDYE8, EEF1DP4, RP11-341N2.5, RP11-337A23.5, DDX18P5, KRT19P2, CTC-308K20.3, SEPTIN7P9, FERP1, RP11-410C4.1, TRBV12-3, AC002075.4, C1orf146,
SLC9A7P1, RPS27P25, RPSAP26, SHC1P2, TAGLN2P1, RP1-72A23.3, AC004386.4, VENTXP4, FAM184B, RPL31P63, RPL12P33, H2AC10P, RPLP1P13, ENPP5, LRRC2, RP11-382N13.1, EIF3EP1, EXD1, RPS5P7, ASS1P1, RP11-52I18.1, RP11-277B15.1, SPATA21, CTD-2213F21.1, AKR1E2,
NDST3, RP3-454G6.2, RP11-701I24.1, PCMTD1P3, RPL19P13, FABP5P10, RP4-778K6.1, GNAL, RPL7AP2, RP11-526D8.11, VN1R1, SPMIP5, HIGD1AP10, MTND2P5, CTD-2194F4.2, RBM23, RPL12P12, PSMC1P3, AC019181.3, CTD-2542C24.2, RPSAP72, AC005300.5, AC063976.7, RPL14P3, CTC-340A15.1,
DYNLL1P6, RPL7P33, RP11-750I4.2, CD3G, CXorf58, ST13P2, NIM1K, RP11-606M12.1, MRPL2P1, UBE2D3P1, RP11-333A23.2, GLRA3, RP11-459A10.1, AMER2, SHCBP1L, HMGB1P39, RP11-574M7.2, AC004953.1, PA2G4P3, ADH5P3, SFT2D3, AC090602.2, RP11-15E18.5, GAPDHP75, HDAC1P2
